BICD1 (Homo sapiens): relations recorded in MSigDB transcription factor motif sets

BICD1 has its expression controlled by FOXO4; MAZ; NF1; TBP.